deubiquitinase activity
Homo sapiens, Harmonizome dataset GO Molecular Function Annotations 2025

Link: http://amigo.geneontology.org/amigo/term/GO:0101005
Set type: molecular function
Association: gene-molecular function associations from curated gene annotations
Measurement: association by literature curation

Genes (112):
NLRP4 USP20 STAMBP JOSD2 MAGI1 TNFAIP3 OTUB1 BRCC3 USP42 USP18 USP17L18 UCHL1 USP22 USP33 USP26 UCHL5 USP36 MINDY3 ALG13 USP6 JOSD1 EIF3F USP19 USP13 PRPF8
USP4 USP45 USP48 USP39 USP9Y PSMD14 USP54 OTUB2 COPS5 USP5 USP17L5 MINDY4 YOD1 USP51 ZRANB1 USP44 USP12 USP30 ZC3H12A USP17L11 USP17L19 TANK USP17L2 USP40 VCPIP1
USP47 USP15 USP46 USP9X USP50 USP21 UCHL3 USP1 USP11 USP53 COPS6 USP17L21 MYSM1 OTUD6A USP2 USP17L1 USP17L12 ATXN3 DESI2 MINDY4B OTUD6B USP14 MINDY2 USP49 USP8
USP17L20 MINDY1 STAMBPL1 USP25 USP27X OTUD7A USP17L22 USP17L3 USP29 USP17L17 OTUD7B USP17L10 OTUD5 OTULIN USP17L8 OTUD4 USP32 UFD1 USP35 OTUD3 USP38 EIF3H USP17L15 USP34 USP17L7
PSMD7 USP17L13 USP3 USP24 USP28 OTUD1 CYLD ATXN3L USP17L24 USP17L4 USP7 USP37
